Organism: Homo sapiens
Source: Gene Ontology annotations
Aspect: cellular component
Evidence codes: IBA biological aspect of ancestor; IDA direct assay; IEA electronic annotation; IPI physical interaction

Genes annotated directly (2):
- POLG2: part of, IDA PMID:10608893; IDA PMID:19837034; IPI PMID:19837034; IDA PMID:19858216; 6 more
- POLG: part of, IDA PMID:10608893; IDA PMID:19837034; IPI PMID:19837034; IDA PMID:19858216; 7 more

GO term: gamma DNA polymerase complex
A DNA polymerase complex consisting of a large subunit, responsible for the catalytic activities, and a small accessory subunit. Functions in the replication and repair of mitochondrial DNA.
Identifier: GO:0005760
Parent terms: is a DNA polymerase complex; is a mitochondrial protein-containing complex; part of mitochondrial matrix
